# Adrenal Cortical Adenoma

Organism: Homo sapiens
Source: DisGeNET, all sources
Class: Neoplastic Process

Score 0.3 or more (4):
CTNNB1, KCNJ5, ATP1A1, PRKACB

Score 0.1 to 0.3 (11):
MEN1, APC, ATM, CDKN1A, CDKN1B, CACNA1S, CDKN2B, CDKN2C, SCN4A, KCNE3, C11orf65

Score below 0.1, mostly text-mined (141):
- PRKACA (protein kinase cAMP-activated catalytic subunit alpha)
- POMC (proopiomelanocortin)
- CYP11B2 (cytochrome P450 family 11 subfamily B member 2)
- GIP (gastric inhibitory polypeptide)
- PRKAR1A (protein kinase cAMP-dependent type I regulatory subunit alpha)
- STAR (steroidogenic acute regulatory protein)
- CYP19A1 (cytochrome P450 family 19 subfamily A member 1)
- TP53 (tumor protein p53)
- CYP17A1 (cytochrome P450 family 17 subfamily A member 1)
- EGFR (epidermal growth factor receptor)
- NR3C1 (nuclear receptor subfamily 3 group C member 1)
- IGF2 (insulin like growth factor 2)
- MIR483 (microRNA 483)
- ACACA (acetyl-CoA carboxylase alpha)
- ADM (adrenomedullin)
- BCL2 (BCL2 apoptosis regulator)
- CDKN1C (cyclin dependent kinase inhibitor 1C)
- CYP11A1 (cytochrome P450 family 11 subfamily A member 1)
- DHCR24 (24-dehydrocholesterol reductase)
- GIPR (gastric inhibitory polypeptide receptor)
- GNAS (GNAS complex locus)
- HRAS (HRas proto-oncogene, GTPase)
- CYP4F3 (cytochrome P450 family 4 subfamily F member 3)
- MC2R (melanocortin 2 receptor)
- SULT2A1 (sulfotransferase family 2A member 1)
- BMS1 (BMS1 ribosome biogenesis factor)
- PDE11A (phosphodiesterase 11A)
- MIR335 (microRNA 335)
- ACADVL (acyl-CoA dehydrogenase very long chain)
- AGT (angiotensinogen)
- AGTR1 (angiotensin II receptor type 1)
- AGTR2 (angiotensin II receptor type 2)
- ALOX15B (arachidonate 15-lipoxygenase type B)
- ATP2B3 (ATPase plasma membrane Ca2+ transporting 3)
- AVP (arginine vasopressin)
- BRAF (B-Raf proto-oncogene, serine/threonine kinase)
- CAMP (cathelicidin antimicrobial peptide)
- CCNB1 (cyclin B1)
- SCARB1 (scavenger receptor class B member 1)
- CHGA (chromogranin A)
- CRH (corticotropin releasing hormone)
- CYB5A (cytochrome b5 type A)
- CYBA (cytochrome b-245 alpha chain)
- CYP2B6 (cytochrome P450 family 2 subfamily B member 6)
- CYP4B1 (cytochrome P450 family 4 subfamily B member 1)
- CYP11B1 (cytochrome P450 family 11 subfamily B member 1)
- CYP21A2 (cytochrome P450 family 21 subfamily A member 2)
- EIF4EBP1 (eukaryotic translation initiation factor 4E binding protein 1)
- ESR1 (estrogen receptor 1)
- ESR2 (estrogen receptor 2)
- FOXM1 (forkhead box M1)
- FOXO1 (forkhead box O1)
- FN1 (fibronectin 1)
- MTOR (mechanistic target of rapamycin kinase)
- NR5A1 (nuclear receptor subfamily 5 group A member 1)
- G6PD (glucose-6-phosphate dehydrogenase)
- GAPDH (glyceraldehyde-3-phosphate dehydrogenase)
- GATA6 (GATA binding protein 6)
- GCG (glucagon)
- GH1 (growth hormone 1)
- GSTA1 (glutathione S-transferase alpha 1)
- HCRT (hypocretin neuropeptide precursor)
- HSD3B2 (hydroxy-delta-5-steroid dehydrogenase, 3 beta- and steroid delta-isomerase 2)
- HSD11B2 (hydroxysteroid 11-beta dehydrogenase 2)
- HTC2 (hypertrichosis 2 (generalized, congenital))
- IFI27 (interferon alpha inducible protein 27)
- INHA (inhibin subunit alpha)
- KRAS (KRas proto-oncogene, GTPase)
- STMN1 (stathmin 1)
- ABLIM1 (actin binding LIM protein 1)
- MCL1 (MCL1 apoptosis regulator, BCL2 family member)
- MCM3 (minichromosome maintenance complex component 3)
- PCNA (proliferating cell nuclear antigen)
- PDE2A (phosphodiesterase 2A)
- PER1 (period circadian regulator 1)
- PGR (progesterone receptor)
- ABCB1 (ATP binding cassette subfamily B member 1)
- POR (cytochrome p450 oxidoreductase)
- PRKAR1B (protein kinase cAMP-dependent type I regulatory subunit beta)
- PSMD9 (proteasome 26S subunit, non-ATPase 9)
- REN (renin)
- RNU1-4 (RNA, U1 small nuclear 4)
- RPS6KB1 (ribosomal protein S6 kinase B1)
- S100A1 (S100 calcium binding protein A1)
- S100B (S100 calcium binding protein B)
- SDHB (succinate dehydrogenase complex iron sulfur subunit B)
- SDHC (succinate dehydrogenase complex subunit C)
- SDHD (succinate dehydrogenase complex subunit D)
- SNAI1 (snail family transcriptional repressor 1)
- FSCN1 (fascin actin-bundling protein 1)
- SYP (synaptophysin)
- NR2F1 (nuclear receptor subfamily 2 group F member 1)
- TRH (thyrotropin releasing hormone)
- TWIST1 (twist family bHLH transcription factor 1)
- VIM (vimentin)
- CXCR4 (C-X-C motif chemokine receptor 4)
- AXIN2 (axin 2)
- GEMIN2 (gem nuclear organelle associated protein 2)
- ENC1 (ectodermal-neural cortex 1)
- PDE8B (phosphodiesterase 8B)
- AKR1C3 (aldo-keto reductase family 1 member C3)
- ALDH1A2 (aldehyde dehydrogenase 1 family member A2)
- AIP (AHR interacting HSP90 co-chaperone)
- USP8 (ubiquitin specific peptidase 8)
- SCAF11 (SR-related CTD associated factor 11)
- PTTG1 (PTTG1 regulator of sister chromatid separation, securin)
- NHERF2 (NHERF family PDZ scaffold protein 2)
- PHYHIP (phytanoyl-CoA 2-hydroxylase interacting protein)
- ZEB2 (zinc finger E-box binding homeobox 2)
- ZNRD2 (zinc ribbon domain containing 2)
- DCTN6 (dynactin subunit 6)
- NES (nestin)
- UTS2 (urotensin 2)
- RALBP1 (ralA binding protein 1)
- KCNQ1OT1 (KCNQ1 opposite strand/antisense transcript 1)
- RASSF1 (Ras association domain family member 1)
- ACKR5 (atypical chemokine receptor 5)
- TBC1D9 (TBC1 domain family member 9)
- PMPCA (peptidase, mitochondrial processing subunit alpha)
- SMUG1 (single-strand-selective monofunctional uracil-DNA glycosylase 1)
- TMED7 (transmembrane p24 trafficking protein 7)
- DCUN1D1 (defective in cullin neddylation 1 domain containing 1)
- WNT4 (Wnt family member 4)
- SLC12A9 (solute carrier family 12 member 9)
- GAS5 (growth arrest specific 5)
- COASY (Coenzyme A synthase)
- PROK1 (prokineticin 1)
- PROKR2 (prokineticin receptor 2)
- KCTD11 (potassium channel tetramerization domain containing 11)
- H19 (H19 imprinted maternally expressed transcript)
- TICAM2 (TIR domain containing adaptor molecule 2)
- MALAT1 (metastasis associated lung adenocarcinoma transcript 1)
- MIR150 (microRNA 150)
- MIR183 (microRNA 183)
- MIR193A (microRNA 193a)
- MIR205 (microRNA 205)
- MIR675 (microRNA 675)
- PRINS (psoriasis associated non-protein coding RNA induced by stress)
- TMED7-TICAM2 (TMED7-TICAM2 readthrough)
- PGR-AS1 (PGR antisense RNA 1)
- H3P23 (H3 histone pseudogene 23)

UMLS: C0206667
